ZNF662 (zinc finger protein 662)
Homo sapiens, ChEA3, Enrichr query co-occurrence library

Content: the 300 genes that most often appear with the factor in gene lists submitted for enrichment analysis

Co-occurring genes (296):
EGR1, DLEC1, FGFR1, CPA4, PCDHB16, CXCL10, SMIM29, PCDHGA5, PXDN, BHLHE40, DUSP12, VSIG2, AURKB, PIGU, NCOA3, LIMCH1, MLF2, ID4, LGALSL, KLF4, PTP4A3, FOS, SERPINB8, NFIA, CXCL12,
AKAP12, AFF3, ZFP3, THRB, NEURL1, THBS1, EDN1, HHAT, FLT1, TINAGL1, HOOK1, NRCAM, CYP1B1, ABLIM1, DST, KIT, OSER1, LRIG1, PTGS2, EPAS1, OLFML2A, CHD6, CD36, SERPINE1, CCND2,
RORA, ZBTB16, LGALS12, MEIS1, NEGR1, FOSB, SOCS2, NEDD9, CDO1, MME, CCN2, TNS1, NFIB, LHFPL3, VIPR1, MSRB3, LPP, PDPK1, PBX1, SEMA6D, SGK1, DIO2, ADAMTS1, SORBS1, ZNF135,
DDR2, PLXDC2, MEIS2, MRTFA, ABCA1, SASH1, ARHGAP42, SLC2A3, NPRL3, FMO4, PDGFRA, TNFRSF19, NFASC, COLEC11, CNTN4, CRISPLD2, TIMP3, INHBA, NCALD, MAN1C1, RHOU, CGNL1, DPYSL2, BCL11A, PCDH9,
ZEB1, PAG1, CCN1, PDE4B, TCF7L2, PRKG1, MYL9, DMD, POPDC1, MATN2, IFIT3, IFI44L, SERPINB9, CYBRD1, CADPS2, DDX11, TSPYL5, MYLK, FAT4, SYNPO2, PRICKLE2, EGR3, FSTL1, PRRG4, CLDN11,
BACH2, MELTF, PLAGL1, NTRK2, MAP1B, PLPPR3, VANGL2, LRCH4, TPM1, ZMAT1, ARRDC3, PELI2, EDNRB, SH3BGRL2, GPX3, ZFPM2, ZNF300, CYP21A2, XK, PIK3R1, SEMA6A, METAP2, ZNF439, LIFR, SEMA5A,
CAVIN2, ITGA6, HECA, RUNX1T1, PTN, REEP1, CFH, KCNMA1, PRUNE2, DCLK1, TGFBR3, CPAMD8, RERG, AQP1, COL1A1, FADS1, GRHL1, JAM2, PAEP, TFAP2A, RAPGEF4, ZFHX4, CREB5, ZFHX3, SLC7A2,
AKR1B1, SH3PXD2A, NMNAT2, G0S2, PLPP3, TEAD1, AMIGO2, RCAN2, ZNF521, RGMA, NRP1, SLC16A10, KCTD12, ROBO1, ZNF528, ALDH1A3, FRMD4A, SPTLC3, CELF2, GATA3, PPARG, ADAM12, RBMS3, CDH23, NEFH,
EFEMP1, SOX9, COL14A1, CYP2J2, AOX1, HOXA5, CSGALNACT1, STC2, CXCL14, CACNA2D3, SGK3, NEXN, LOXL2, CHEK2, PEG3, SPOCK1, FGD4, GFRA1, ZNF793, ITM2C, FZD7, GUCY1A1, JUN, CACNA1A, SEMA3C,
CAV1, SYTL2, PKN1, KCNJ2, PAPLN, VCAN, NDRG1, VEGFA, CTSF, ZNF677, FGF13, HOOK2, FBLN2, MGP, SFRP1, GASK1A, SPHK1, ABCG1, ABCB1, CDH2, MAMDC2, ZNF626, TXNIP, CNN3, CNTN1,
LPAR1, TMTC1, IGF1R, LTF, GPRASP1, EGFR, CELSR1, SATB1, KLHL3, PLCB4, AUTS2, SHANK2, CDKN1C, AMOTL2, CSTB, PDE4D, TGFBI, IL7R, BCL6, ANXA1, PMEPA1, CUX2, SOX6, SORBS2, ESR1,
ACSS3, CITED2, SHISA2, ANGPT1, NFKBIZ, DTNA, DUSP5, KCNQ5, SLC24A3, MAFB, SMAD9, ANKRD35, GRHL3, RELN, MEST, TSHZ3, CLSTN2, TAGLN, SLC9A9, DACT1, LTBP3
